Gene list: TG(20:2n6/20:4(8Z,11Z,14Z,17Z)/20:5(5Z,8Z,11Z,14Z,17Z))
Species: Homo sapiens
Database: Harmonizome dataset HMDB Metabolites of Enzymes
Link: http://www.hmdb.ca/metabolites/HMDB53598
Set type: metabolite
Association: protein-metabolite associations by manual literature curation
Measurement: association by literature curation

Genes (34):
- CEL (carboxyl ester lipase)
- APOC3 (apolipoprotein C3)
- PNLIPRP2 (pancreatic lipase related protein 2 (gene/pseudogene))
- LIPA (lipase A, lysosomal acid type)
- LIPF (lipase F, gastric type)
- CPT2 (carnitine palmitoyltransferase 2)
- MOGAT3 (monoacylglycerol O-acyltransferase 3)
- CPT1B (carnitine palmitoyltransferase 1B)
- PLB1 (phospholipase B1)
- DGAT2 (diacylglycerol O-acyltransferase 2)
- CPT1A (carnitine palmitoyltransferase 1A)
- PNPLA3 (patatin like domain 3, 1-acylglycerol-3-phosphate O-acyltransferase)
- CETP (cholesteryl ester transfer protein)
- PNPLA4 (patatin like domain 4, phospholipase and triacylglycerol lipase)
- MGLL (monoglyceride lipase)
- MOGAT2 (monoacylglycerol O-acyltransferase 2)
- P4HB (prolyl 4-hydroxylase subunit beta)
- MOGAT1 (monoacylglycerol O-acyltransferase 1)
- PNLIP (pancreatic lipase)
- DGAT1 (diacylglycerol O-acyltransferase 1)
- LPL (lipoprotein lipase)
- MTTP (microsomal triglyceride transfer protein)
- LIPG (lipase G, endothelial type)
- APOA5 (apolipoprotein A5)
- APOB (apolipoprotein B)
- APOE (apolipoprotein E)
- LIPE (lipase E, hormone sensitive type)
- SLC27A1 (solute carrier family 27 member 1)
- APOA1 (apolipoprotein A1)
- LIPC (lipase C, hepatic type)
- PNLIPRP1 (pancreatic lipase related protein 1)
- CD36 (CD36 molecule (CD36 blood group))
- CES1 (carboxylesterase 1)
- APOA4 (apolipoprotein A4)
